# mafk

Organism: Homo sapiens
Source: Harmonizome dataset GeneRIF Biological Term Annotations
Set type: biological term
Association: gene-biological term associations from literature-supported statements describing functions of genes
Measurement: association by literature curation

v-maf avian musculoaponeurotic fibrosarcoma oncogene homolog K. The developmentally regulated expression of the globin genes depends on upstream regulatory elements termed locus control regions (LCRs). LCRs are associated with powerful enhancer activity that is mediated by the transcription factor NFE2 (nuclear factor erythroid-2). NFE2 recognition sites are also present in the gene promoters of 2 heme biosynthetic enzymes, porphobilinogen deaminase (PBGD; MIM 609806) and ferrochelatase (FECH; MIM 612386). NFE2 DNA-binding activity consists of a heterodimer containing an 18-kD Maf protein (MafF, MafG (MIM 602020), or MafK) and p45 (MIM 601490). Both subunits are members of the activator protein-1 superfamily of basic leucine zipper (bZIP) proteins (see MIM 165160). Maf homodimers suppress transcription at NFE2 sites.[supplied by OMIM, Nov 2008] (NCBI Entrez Gene Database, 7975)

Genes (4):
BACH1, HMOX1, MAFK, RELA
